# chromocenter

Organism: Homo sapiens
Source: Harmonizome dataset GO Cellular Component Annotations 2015
Set type: cellular component

A region in which centric, heterochromatic portions of one or more chromosomes form a compact structure. (Gene Ontology, GO_0010369)

Genes (12):
AURKB, CBX1, CBX5, CDCA8, ESCO2, INCENP, MBD5, MBD6, OIP5, SALL1, SCMH1, TINF2

Link: http://amigo.geneontology.org/amigo/term/GO:0010369
